Relations of Homo sapiens DCTN3 in MSigDB transcription factor motif sets, through Pathway Commons

DCTN3 has its expression controlled by E4F1; ETS2; LEF1; OR5I1; POU2F1; ZIC1; ZIC2.